increased dopamine level
Mus musculus, Mouse Genome Informatics, Mammalian Phenotype annotations of single-gene genotypes

greater than the normal amount of dopamine, a catecholamine neurotransmitter and neurohormone that is derived from tyrosine and is the precursor to norepinephrine and epinephrine; it functions as a neurotransmitter in the brain and as a hormone to inhibit the release of prolactin from the anterior lobe of the pituitary

Identifier: MP:0001906
Synonyms: increased dopaminergic levels
Parent terms: is a abnormal dopamine level
Child terms with annotated genes: increased nervous system dopamine level (3); increased urine dopamine level (1)

Genes whose perturbation gives this phenotype (34):
- Adgrl3 (adhesion G protein-coupled receptor L3): Adgrl3<Gt(S17-5H1)Sor>/Adgrl3<Gt(S17-5H1)Sor> PMID:22575564
- Adh7 (alcohol dehydrogenase 7 (class IV), mu or sigma polypeptide): Adh7<tm1Gdu>/Adh7<tm1Gdu> PMID:21075145
- Aqp4 (aquaporin 4): Aqp4<tm1Gghu>/Aqp4<tm1Gghu> PMID:16797122
- Arhgef10 (Rho guanine nucleotide exchange factor 10): Arhgef10<tm1.1Ssfg>/Arhgef10<tm1.1Ssfg> PMID:29456827
- Cd81 (CD81 antigen): Cd81<tm1Geha>/Cd81<tm1Geha> PMID:11376857
- Chrm1 (cholinergic receptor, muscarinic 1, CNS): Chrm1<tm1Stl>/Chrm1<tm1Stl> PMID:11752469
- Cm (coloboma deletion region): Cm/+ PMID:19840852
- Cntnap4 (contactin associated protein-like 4): Cntnap4<tm1Pele>/Cntnap4<+> PMID:24870235; Cntnap4<tm1Pele>/Cntnap4<tm1Pele> PMID:24870235
- Comt (catechol-O-methyltransferase): Comt<tm1Kara>/Comt<tm1Kara> PMID:9707588; Comt<tm1Kara>/Comt<tm1Kara> PMID:19930170
- Dbh (dopamine beta hydroxylase): Dbh<tm1Rpa>/Dbh<tm1Rpa> PMID:7715704
- Drd4 (dopamine receptor D4): Drd4<tm1Dkg>/Drd4<tm1Dkg> PMID:9323127
- En1 (engrailed 1): En1<tm1(Otx2)Wrst>/En1<+> PMID:12764108
- Fez1 (fasciculation and elongation protein zeta 1): Fez1<tm1Kei>/Fez1<tm1Kei> PMID:18647754
- Foxp2 (forkhead box P2): Foxp2<tm2.2Woen>/Foxp2<+> PMID:19490899
- Fyn (Fyn proto-oncogene, Src family tyrosine kinase): Fyn<tm1Yik>/Fyn<tm1Yik> PMID:11834300
- Grm2 (glutamate receptor, metabotropic 2): Grm2<tm1Nak>/Grm2<tm1Nak> PMID:15753323
- Gstm1 (glutathione S-transferase, mu 1): Gstm1<tm1Gcw>/Gstm1<tm1Gcw> PMID:20178820
- Hdc (histidine decarboxylase): Hdc<tm1Nagy>/Hdc<tm1Nagy> PMID:24411733
- Htr1a (5-hydroxytryptamine (serotonin) receptor 1A): Htr1a<tm1Rhn>/Htr1a<tm1Rhn> PMID:11080193
- Lpar1 (lysophosphatidic acid receptor 1): Lpar1<tm1Mcox>/Lpar1<tm1Mcox> PMID:14697676
- Maf1 (MAF1 homolog, negative regulator of RNA polymerase III): Maf1<tm1.1Lnh>/Maf1<tm1.1Lnh> PMID:25934505
- Maoa (monoamine oxidase A): Maoa<Tg(H2-K1-Ifnb1)8Seif>/Y PMID:7792602; Maoa<Tg(H2-K1-Ifnb1)8Seif>/? PMID:7792602
- Oprl1 (opioid receptor-like 1): Oprl1<tm1Hta>/Oprl1<tm1Hta> PMID:15030410
- Park7 (Parkinson disease (autosomal recessive, early onset) 7): Park7<tm1Xz>/Park7<tm1Xz> PMID:15799973
- Pla2g4a (phospholipase A2, group IVA (cytosolic, calcium-dependent)): Pla2g4a<tm1Jvb>/Pla2g4a<tm1Jvb> PMID:9832165
- Pomc (pro-opiomelanocortin-alpha): Pomc<tm2Ute>/Pomc<tm2Ute> PMID:10470087
- Prkn (parkin RBR E3 ubiquitin protein ligase): Prkn<tm1Roo>/Prkn<tm1Roo> PMID:12915482; Prkn<tm1Shn>/Prkn<tm1Shn> PMID:12930822; Prkn<tm1Ykt>/Prkn<tm1Ykt> PMID:17116640
- Ptger1 (prostaglandin E receptor 1 (subtype EP1)): Ptger1<tm1Sna>/Ptger1<tm1Sna> PMID:20092576
- Sh3kbp1 (SH3-domain kinase binding protein 1): Sh3kbp1<tm1Ivdi>/Sh3kbp1<tm1Ivdi> PMID:20551902
- Slc6a2 (solute carrier family 6 (neurotransmitter transporter, noradrenalin), member 2): Slc6a2<tm1.1Mkh>/Slc6a2<tm1.1Mkh> PMID:23580201
- Slc6a3 (solute carrier family 6 (neurotransmitter transporter, dopamine), member 3): Slc6a3<tm2Mca>/Slc6a3<tm2Mca> PMID:11172062; Slc6a3<tm1Hhg>/Slc6a3<tm1Hhg> PMID:16754872; Slc6a3<tm2(tTA)Xz>/Slc6a3<tm3(tetO)Xz> PMID:16950153; 1 more
- Taar1 (trace amine-associated receptor 1): Taar1<tm1Tdw>/Taar1<tm1Tdw> PMID:17212650; Taar1<tm1Mmil>/Taar1<tm1Mmil> PMID:22114263
- Ube3a (ubiquitin protein ligase E3A): Ube3a<tm1Alb>/Ube3a<+> PMID:22916201
- Vav3 (vav guanine nucleotide exchange factor 3): Vav3<tm1Xrb>/Vav3<tm1Xrb> PMID:16767097

Further genes annotated to more specific terms (4):
Cdnf, Gnas, Gpr88, Miat
